Set: visual system development
Species: Homo sapiens
Database: Harmonizome dataset GO Biological Process Annotations 2025
Link: http://amigo.geneontology.org/amigo/term/GO:0150063
Set type: biological process
Association: gene-biological process associations from curated gene annotations
Measurement: association by literature curation

Genes (42):
ABCB5, ADAMTS18, ATF6, BLOC1S3, BMPR1B, C1QA, C3, CHRDL1, CPAMD8, DDI2, FOXC1, FOXE3, FREM2, FZD5, GDF3, HIPK1, HIPK2, ITGAM, MAB21L1, MAB21L2, MEIS1, MEIS2, MEIS3, PAX6, PBX1,
PBX2, PBX3, PBX4, RAB18, RBP4, SALL2, SCO2, SH3PXD2B, SIPA1L3, SIX3, SIX6, SLC39A5, SMG9, SMOC1, SOX2, TGFB2, ZDHHC16
